# alopecia areata

Organism: Homo sapiens
Source: Harmonizome dataset DISEASES Text-mining Gene-Disease Association Evidence Scores
Set type: disease
Association: gene-disease associations from automated text-mining of biomedical literature
Measurement: association by text-mining

A hypersensitivity reaction type II disease resulting in the loss of hair on the scalp and elsewhere on the body initially causing bald spots. (Human Disease Ontology, DOID_986)

Genes (131):
- CD4 (CD4 molecule)
- IFRD2 (interferon related developmental regulator 2)
- IKZF4 (IKAROS family zinc finger 4)
- ULBP3 (UL16 binding protein 3)
- STX17 (syntaxin 17)
- AIRE (autoimmune regulator)
- CCDC88B (coiled-coil and HOOK domain protein 88B)
- HLA-C (major histocompatibility complex, class I, C)
- ICAM1 (intercellular adhesion molecule 1)
- ERAL1 (Era like 12S mitochondrial rRNA chaperone 1)
- TCHH (trichohyalin)
- OAT (ornithine aminotransferase)
- NPS (neuropeptide S)
- IL1A (interleukin 1 alpha)
- KRT15 (keratin 15)
- HSPA1B (heat shock protein family A (Hsp70) member 1B)
- FLG (filaggrin)
- HLA-B (major histocompatibility complex, class I, B)
- FASLG (Fas ligand)
- KRT16 (keratin 16)
- KLRK1 (killer cell lectin like receptor K1)
- MX1 (MX dynamin like GTPase 1)
- PTPN22 (protein tyrosine phosphatase non-receptor type 22)
- IL1RN (interleukin 1 receptor antagonist)
- SLC24A4 (solute carrier family 24 member 4)
- TNF (tumor necrosis factor)
- EHMT2 (euchromatic histone lysine methyltransferase 2)
- KDM4A (lysine demethylase 4A)
- MS4A2 (membrane spanning 4-domains A2)
- MC2R (melanocortin 2 receptor)
- TNFRSF1B (TNF receptor superfamily member 1B)
- TAC1 (tachykinin precursor 1)
- SKIL (SKI like proto-oncogene)
- HLA-DMB (major histocompatibility complex, class II, DM beta)
- KDM4C (lysine demethylase 4C)
- SETD7 (SET domain containing 7, histone lysine methyltransferase)
- PRKDC (protein kinase, DNA-activated, catalytic subunit)
- HSPA1A (heat shock protein family A (Hsp70) member 1A)
- POMC (proopiomelanocortin)
- IL1B (interleukin 1 beta)
- CXCR3 (C-X-C motif chemokine receptor 3)
- IL2RA (interleukin 2 receptor subunit alpha)
- IL2 (interleukin 2)
- LPP (LIM domain containing preferred translocation partner in lipoma)
- WDR11 (WD repeat domain 11)
- IL16 (interleukin 16)
- CREB3L4 (cAMP responsive element binding protein 3 like 4)
- GZMB (granzyme B)
- GNLY (granulysin)
- PRDX5 (peroxiredoxin 5)
- TPO (thyroid peroxidase)
- KDM4B (lysine demethylase 4B)
- CXCL10 (C-X-C motif chemokine ligand 10)
- HLA-A (major histocompatibility complex, class I, A)
- ICAM2 (intercellular adhesion molecule 2)
- MIF (macrophage migration inhibitory factor)
- CXCL9 (C-X-C motif chemokine ligand 9)
- CTLA4 (cytotoxic T-lymphocyte associated protein 4)
- VDR (vitamin D receptor)
- CRH (corticotropin releasing hormone)
- HERC2 (HECT and RLD domain containing E3 ubiquitin protein ligase 2)
- CMAS (cytidine monophosphate N-acetylneuraminic acid synthetase)
- HDAC7 (histone deacetylase 7)
- KDM5A (lysine demethylase 5A)
- ICOSLG (inducible T cell costimulator ligand)
- HLA-DQA1 (major histocompatibility complex, class II, DQ alpha 1)
- HLA-DQA2 (major histocompatibility complex, class II, DQ alpha 2)
- ORM1 (orosomucoid 1)
- IFNG (interferon gamma)
- TLR1 (toll like receptor 1)
- CD44 (CD44 molecule (IN blood group))
- FGF5 (fibroblast growth factor 5)
- KLRC2 (killer cell lectin like receptor C2)
- BTNL2 (butyrophilin like 2)
- IL18R1 (interleukin 18 receptor 1)
- HLA-DRB1 (major histocompatibility complex, class II, DR beta 1)
- TG (thyroglobulin)
- USP9X (ubiquitin specific peptidase 9 X-linked)
- CLEC16A (C-type lectin domain containing 16A)
- HLA-DQB1 (major histocompatibility complex, class II, DQ beta 1)
- PTPN12 (protein tyrosine phosphatase non-receptor type 12)
- MYBPC1 (myosin binding protein C1)
- CRHR1 (corticotropin releasing hormone receptor 1)
- MBD4 (methyl-CpG binding domain 4, DNA glycosylase)
- PTPRD (protein tyrosine phosphatase receptor type D)
- AFG2A (AAA ATPase AFG2A)
- EGLN2 (egl-9 family hypoxia inducible factor 2)
- B3GAT1 (beta-1,3-glucuronyltransferase 1)
- MME (membrane metalloendopeptidase)
- KRT6A (keratin 6A)
- FCRL3 (Fc receptor like 3)
- TACR1 (tachykinin receptor 1)
- HLA-DRB5 (major histocompatibility complex, class II, DR beta 5)
- CCL27 (C-C motif chemokine ligand 27)
- LCK (LCK proto-oncogene, Src family tyrosine kinase)
- CALCA (calcitonin related polypeptide alpha)
- PSIP1 (PC4 and SRSF1 interacting protein 1)
- MICA (MHC class I polypeptide-related sequence A)
- CD79A (CD79a molecule)
- CD40 (CD40 molecule)
- TIA1 (TIA1 cytotoxic granule associated RNA binding protein)
- DKK1 (dickkopf Wnt signaling pathway inhibitor 1)
- IL18BP (interleukin 18 binding protein)
- TBX21 (T-box transcription factor 21)
- PMEL (premelanosome protein)
- JAK1 (Janus kinase 1)
- CRHR2 (corticotropin releasing hormone receptor 2)
- C5 (complement C5)
- TGFB1 (transforming growth factor beta 1)
- LRBA (LPS responsive beige-like anchor protein)
- TXNRD1 (thioredoxin reductase 1)
- CCR8 (C-C motif chemokine receptor 8)
- PTPN11 (protein tyrosine phosphatase non-receptor type 11)
- CD19 (CD19 molecule)
- EREG (epiregulin)
- SHOX (SHOX homeobox)
- CD80 (CD80 molecule)
- FOXP3 (forkhead box P3)
- SOD2 (superoxide dismutase 2)
- FOXC2 (forkhead box C2)
- NELFCD (negative elongation factor complex member C/D)
- KRT17 (keratin 17)
- KDM1A (lysine demethylase 1A)
- OR10R2 (olfactory receptor family 10 subfamily R member 2)
- TXNRD2 (thioredoxin reductase 2)
- SLITRK1 (SLIT and NTRK like family member 1)
- NCAM1 (neural cell adhesion molecule 1)
- NR3C1 (nuclear receptor subfamily 3 group C member 1)
- GCGR (glucagon receptor)
- OCA2 (OCA2 melanosomal transmembrane protein)
- TRAF1 (TNF receptor associated factor 1)
